regulation of T-helper 17 cell differentiation
Homo sapiens, Harmonizome dataset GO Biological Process Annotations 2023

Any process that modulates the frequency, rate or extent of T-helper 17 cell differentiation. (Gene Ontology, GO_2000319)

Link: http://amigo.geneontology.org/amigo/term/GO_2000319
Set type: biological process
Association: gene-biological process associations from curated gene annotations
Measurement: association by literature curation

Genes (12):
- BATF (basic leucine zipper ATF-like transcription factor)
- FOXP3 (forkhead box P3)
- IL4 (interleukin 4)
- JUNB (JunB proto-oncogene, AP-1 transcription factor subunit)
- MALT1 (MALT1 paracaspase)
- NFKBID (NFKB inhibitor delta)
- NFKBIZ (NFKB inhibitor zeta)
- RC3H1 (ring finger and CCCH-type domains 1)
- RC3H2 (ring finger and CCCH-type domains 2)
- SMAD7 (SMAD family member 7)
- TBX21 (T-box transcription factor 21)
- ZC3H12A (zinc finger CCCH-type containing 12A)
